Organism: Mus musculus
Source: Alliance of Genome Resources curated wild-type expression
Aspect: anatomical structure

Genes expressed here (1):
- Frat1 (frequently rearranged in advanced T cell lymphomas): (TS25, knock-in reporter) PMID:10534617

Structure: right lung middle lobe bronchiole
Identifier: EMAPA:19008
Parent terms: is a right lung bronchiole; part of right lung middle lobe
